Erythrocyte Differentiation
Homo sapiens, miEAA, TAM Function precursor

microRNAs (9):
hsa-mir-218-2, hsa-mir-451a, hsa-mir-320a, hsa-mir-218-1, hsa-mir-200a, hsa-mir-142, hsa-mir-210, hsa-mir-451b, hsa-mir-199b
